Organism: Mus musculus
Source: Mouse Genome Informatics, Mammalian Phenotype annotations of single-gene genotypes

Genes whose perturbation gives this phenotype (5):
- Chd7 (chromodomain helicase DNA binding protein 7): Chd7<Edy>/Chd7<+> PMID:11919684
- Lpy: Lpy/Lpy<+> PMID:20057387
- Pax8 (paired box 8): Pax8<tm1Pgr>/Pax8<tm1Pgr> PMID:14981357
- Pou3f4 (POU domain, class 3, transcription factor 4): Pou3f4<tm1Cren>/Y PMID:15574296
- Prrx1 (paired related homeobox 1): Prrx1<tm1Tex>/Prrx1<tm1Tex> PMID:7758948

Further genes annotated to more specific terms (1):
- Fgfr1 (fibroblast growth factor receptor 1)

Phenotype: abnormal stapes crus morpholgy
any structural anomaly of either of the two (anterior and posterior) limbs of the stapes that pass from the head to the base or footplate; in mice, the anterior crus is curved and the posterior crus is more straight whereas in humans, the anterior crus is more straight than the posterior crus
Identifier: MP:0030407
Synonyms: abnormal stapes crura morphology; abnormal stapes limb morpholgy
Parent terms: is a abnormal stapes morphology
Child terms with annotated genes: abnormal stapes posterior crus morphology (1)
